Organism: Saccharomyces cerevisiae S288C
Source: Saccharomyces Genome Database phenotype annotations

Genes whose perturbation gives this phenotype (1):
- MID2 (Mid2p): null, classical genetics PMID:17397109

Phenotype: resistance to chemicals: increased (4-terpineol)
Parent terms: is a resistance to chemicals: increased
